Organism: Homo sapiens
Source: Enrichr library Rare Diseases GeneRIF ARCHS4 Predictions
Set type: genes associated with a disease
Resource: https://www.ncbi.nlm.nih.gov/gene/about-generif

Genes (200):
KHNYN, PCNX1, SUN2, TOM1, ABCD1, KIF1C, DENND5A, GNAI2, SRCAP, IGF2R, NOP9, WDR26, PHRF1, NFE2L1, MAFK, LAMB2, KIF13A, ANAPC2, OGFR, ACIN1, FLNA, EHBP1L1, ATP13A3, GPR107, TRIP12,
FURIN, CLCN7, AGPAT3, STK40, ACTN1, TMEM63B, PLXNB2, PPARD, CAMTA2, VPS13D, TFE3, UBR4, NCOR2, BLTP2, NOTCH2, WNK1, PLEKHO2, NDST1, KLF13, LRP10, ELL, PLEKHM2, SBNO2, SRRM2, TEP1,
MAPKAPK2, DLST, ZSWIM8, AKT1, PCNX3, TNIP1, TRIM25, RAB35, EHD1, TGOLN2, TNS3, ATXN7L3, PTPN23, MED15, NPLOC4, TAOK2, LRP1, ANO6, SLC4A2, ZC3H7B, TNS1, ARAP1, MPRIP, INF2, PRKACA,
MGAT1, SEPTIN9, TMBIM1, GBF1, ZDHHC5, HDLBP, WDTC1, MCM3AP, SPTBN1, HELZ2, TRRAP, TLN1, PPP1R9B, HUWE1, MINK1, SPSB1, TRIP10, CIC, WDR1, RXRA, REXO1, GNS, SH3BP5L, CHPF2, AHNAK,
ZFYVE26, SEC61A1, CDC42BPB, USP12, MVP, RNF169, ARHGEF11, GAA, TMEM259, FAM120A, SBF1, TPCN1, ATRN, SIRPA, ACSL1, ADD1, PRRC2A, GAK, LASP1, ISY1-RAB43, IL13RA1, RP11-958N24.1, RAPGEF1, SDF4, LENG8,
BCL3, INPPL1, ATP2A2, MFN2, MYH9, PACS1, TGFBR2, ANKRD52, HTT, SUPT6H, CEBPB, KDM5C, PIEZO1, CTSZ, PBX2, PSAP, RPTOR, LAMP1, ARHGEF2, ZNF592, TRAPPC10, H6PD, ZNF865, ARHGAP35, CMTR1,
RRBP1, CAST, TRIO, TMEM127, SLC12A4, SLC38A10, CHMP4B, STAT6, ZNF710, FLII, GRINA, TBC1D2B, TBC1D9B, KDM2A, GRN, MYO9B, SP1, SCAF1, UPF1, FOSL2, NUCB1, SMG5, PNPLA6, DNM2, ELF4,
ANXA11, SNX9, FBRS, SKI, WDR81, MAN2B1, PACSIN2, OGDH, MOGS, PLXND1, PPP1R12C, SEC16A, PFKFB3, NUMA1, AFF4, USP19, SLC6A6, EIF4G1, ABCC1, EMILIN2, PICALM, CLPTM1, ARHGAP31, VASP, MYO1C

Gene set: N syndrome
